Organism: Homo sapiens
Source: Harmonizome dataset GeneSigDB Published Gene Signatures
Set type: PubMedID
Association: gene-PubMedID associations by PubMedID of publication reporting gene signature
Measurement: association by data aggregation

Genes (11):
PRKCSH, ECE1, PSEN1, NCSTN, CASP3, CTNNA1, BCHE, LGALS3, NPEPPS, APBB2, LRPAP1

Gene set: 12925741-Figure13
Study: PMID:12925741
Link: http://genesigdb.org/genesigdb/signaturedetail.jsp?signatureId=12925741-Figure13
